TSTD2
Homo sapiens, miEAA, NPInter mature

microRNAs (19):
hsa-miR-106a-3p, hsa-miR-1267, hsa-miR-1299, hsa-miR-1301-3p, hsa-miR-142-3p, hsa-miR-20a-3p, hsa-miR-367-3p, hsa-miR-374a-3p, hsa-miR-374b-3p, hsa-miR-431-3p, hsa-miR-542-3p, hsa-miR-544a, hsa-miR-548a-3p, hsa-miR-548e-3p, hsa-miR-548f-3p, hsa-miR-584-5p, hsa-miR-604, hsa-miR-647, hsa-miR-9-3p
